Organism: Homo sapiens
Source: GenCC gene-disease validity submissions

Genes (1):
- DSP (desmoplakin): moderate (autosomal dominant, Ambry Genetics); strong (autosomal dominant, Genomics England PanelApp); strong (autosomal dominant, Labcorp Genetics (formerly Invitae)) PMID:16628197 PMID:20940358

Disease: cardiomyopathy, dilated, with wooly hair, keratoderma, and tooth agenesis
Identifier: MONDO:0014355
